# thyroid gland development (GO:0030878)

Organism: Rattus norvegicus
Source: miEAA, GO Annotations indirect mature

microRNAs (3):
- rno-miR-133a-5p
- rno-miR-200a-3p
- rno-miR-290
